Organism: Homo sapiens
Source: miEAA, miRWalk Pathways mature

microRNAs (114):
hsa-let-7a-5p, hsa-let-7b-5p, hsa-let-7c-5p, hsa-let-7e-5p, hsa-let-7g-5p, hsa-miR-1-3p, hsa-miR-100-5p, hsa-miR-101-3p, hsa-miR-10a-5p, hsa-miR-10b-5p, hsa-miR-1226-3p, hsa-miR-124-3p, hsa-miR-125b-5p, hsa-miR-126-3p, hsa-miR-128-3p, hsa-miR-1296-5p, hsa-miR-1301-3p, hsa-miR-130b-5p, hsa-miR-133a-3p, hsa-miR-140-5p, hsa-miR-142-3p, hsa-miR-143-3p, hsa-miR-145-5p, hsa-miR-148b-3p, hsa-miR-149-5p,
hsa-miR-150-5p, hsa-miR-155-5p, hsa-miR-15b-5p, hsa-miR-16-5p, hsa-miR-17-3p, hsa-miR-17-5p, hsa-miR-181a-5p, hsa-miR-181b-5p, hsa-miR-181c-5p, hsa-miR-181d-5p, hsa-miR-182-5p, hsa-miR-183-5p, hsa-miR-185-5p, hsa-miR-186-5p, hsa-miR-18a-3p, hsa-miR-18a-5p, hsa-miR-191-5p, hsa-miR-192-5p, hsa-miR-193b-3p, hsa-miR-194-5p, hsa-miR-196b-5p, hsa-miR-197-3p, hsa-miR-199a-3p, hsa-miR-19b-3p, hsa-miR-200b-3p,
hsa-miR-200c-3p, hsa-miR-20a-5p, hsa-miR-21-5p, hsa-miR-214-3p, hsa-miR-215-5p, hsa-miR-217-5p, hsa-miR-219a-5p, hsa-miR-22-3p, hsa-miR-23b-3p, hsa-miR-24-2-5p, hsa-miR-24-3p, hsa-miR-25-3p, hsa-miR-26a-5p, hsa-miR-26b-5p, hsa-miR-27b-3p, hsa-miR-28-5p, hsa-miR-296-3p, hsa-miR-29a-3p, hsa-miR-30a-3p, hsa-miR-30a-5p, hsa-miR-30c-5p, hsa-miR-32-5p, hsa-miR-320a-3p, hsa-miR-320b, hsa-miR-324-3p,
hsa-miR-324-5p, hsa-miR-331-3p, hsa-miR-335-5p, hsa-miR-337-3p, hsa-miR-340-5p, hsa-miR-342-3p, hsa-miR-34a-5p, hsa-miR-365a-3p, hsa-miR-374a-5p, hsa-miR-375-3p, hsa-miR-378a-5p, hsa-miR-423-3p, hsa-miR-423-5p, hsa-miR-424-5p, hsa-miR-429, hsa-miR-483-5p, hsa-miR-484, hsa-miR-497-5p, hsa-miR-503-5p, hsa-miR-505-3p, hsa-miR-518b, hsa-miR-532-3p, hsa-miR-598-3p, hsa-miR-615-3p, hsa-miR-622,
hsa-miR-7-5p, hsa-miR-744-5p, hsa-miR-766-3p, hsa-miR-769-5p, hsa-miR-877-3p, hsa-miR-9-5p, hsa-miR-92a-3p, hsa-miR-92b-3p, hsa-miR-93-3p, hsa-miR-93-5p, hsa-miR-935, hsa-miR-940, hsa-miR-96-5p, hsa-miR-98-5p

microRNA set: hsa04720 Long term potentiation
